Organism: Danio rerio
Source: Gene Ontology annotations
Aspect: molecular function
Evidence codes: IBA biological aspect of ancestor; ISS sequence or structural similarity

Genes annotated directly (4):
- meiob (meiosis specific with OB-fold): enables, IBA
- pole (polymerase (DNA directed), epsilon): enables, IBA
- polg (polymerase (DNA directed), gamma): enables, IBA
- tatdn3 (TatD DNase domain containing 3): enables, ISS

GO term: single-stranded DNA 3'-5' DNA exonuclease activity
Catalysis of the sequential cleavage of mononucleotides from a free 3' terminus of a single-stranded DNA molecule.
Identifier: GO:0008310
Synonyms: single-stranded DNA 3'-5' exodeoxyribonuclease activity
Parent terms: is a 3'-5'-DNA exonuclease activity; is a single-stranded DNA exodeoxyribonuclease activity
